Organism: Drosophila melanogaster
Source: Alliance of Genome Resources disease annotations
Evidence codes: IEA electronic annotation

Associated genes (1):
- Nthl1 (Nth-like DNA glycosylase 1): implicated via orthology, IEA based on NTHL1 (Hsa)

Disease: familial adenomatous polyposis 3
A familial adenomatous polyposis that has material basis in homozygous or compound heterozygous mutation in the NTHL1 gene on chromosome 16p13.
Identifier: DOID:0080411
Synonyms: FAP3; NTHL1-DEFICIENCY TUMOR PREDISPOSITION SYNDROME; NTHL1-RELATED CONDITION; NTHL1-RELATED DISORDERS
Parent terms: is a familial adenomatous polyposis; is a autosomal recessive disease
